histone H3K27 trimethyltransferase activity
Gallus gallus, Gene Ontology annotations

Catalysis of the reaction: L-lysyl27-[histone H3] + 3 S-adenosyl-L-methionine = 3 H+ + N6,N6,N6-trimethyl-L-lysyl27-[histone H3] + 3 S-adenosyl-L-homocysteine. This reaction is the successive addition of three methyl groups to the unmethylated lysine residue at position 27 of histone H3, producing histone H3K27me3.

Identifier: GO:0140951
Synonyms: histone H3-K27 trimethylase activity; histone H3K27 mono/di/trimethylase activity; histone H3K27 trimethylase activity; histone lysine N-trimethyltransferase activity (H3-K27 specific)
Parent terms: is a histone H3K27 methyltransferase activity
Aspect: molecular function
Evidence codes: IEA electronic annotation

Genes annotated directly (3):
- WHSC1L1 (Wolf-Hirschhorn syndrome candidate 1-like 1): enables, IEA
- EZH2 (enhancer of zeste 2 polycomb repressive complex 2 subunit): enables, IEA
- EZH1 (enhancer of zeste 1 polycomb repressive complex 2 subunit): enables, IEA
